RTRAF (Homo sapiens): relations recorded in curated interaction databases

RTRAF interacts with ABCD3 (IntAct) [PMID 24608264]; ABCE1 (BioGRID) [PMID 25659154]; ABCF1 (BioGRID) [PMID 22863883]; ACTC1 (BioGRID) [PMID 30890647]; ACTR3B (BioGRID) [PMID 26344197]; AHNAK (BioGRID) [PMID 26344197]; AIMP2 (BioGRID) [PMID 35546148]; AR (BioGRID) [PMID 35785414]; ARHGAP29 (BioGRID) [PMID 32203420]; ARHGAP35 (BioGRID) [PMID 32203420]; ARHGEF17 (BioGRID) [PMID 32203420]; ARHGEF25 (BioGRID) [PMID 32203420]; ARIH2 (BioGRID) [PMID 31253590]; ASXL2 (BioGRID) [PMID 36180891]; ASXL3 (BioGRID) [PMID 36180891]; ATF1 (BioGRID) [PMID 25192599]; ATXN2 (BioGRID) [PMID 29395067]; ATXN3 (BioGRID) [PMID 30455355]; BAG3 (BioGRID) [PMID 23824909]; BAP1 (BioGRID) [PMID 35446349]; BCAP31 (IntAct) [PMID 24608264]; BIRC3 (BioGRID) [PMID 30948266]; BMI1 (IntAct/BioGRID) [PMID 24457600, 34316702]; BRD4 (BioGRID) [PMID 35987950]; BRD7 (BioGRID) [PMID 30940648].
RTRAF interacts with BTF3 (BioGRID) [PMID 33644029]; BTRC (BioGRID) [PMID 36199071]; BYSL (BioGRID) [PMID 35271311]; C2orf49 (IntAct/BioGRID) [PMID 22939629, 30021884, 33961781]; CAND1 (IntAct/BioGRID) [PMID 21145461]; CAPZB (BioGRID) [PMID 35271311]; CCDC22 (BioGRID) [PMID 26344197]; CCDC8 (IntAct) [PMID 24608264]; CCNF (BioGRID) [PMID 36114006]; CFTR (IntAct/BioGRID) [PMID 26618866, 36012204]; CHD3 (BioGRID) [PMID 28977666]; CHMP4C (BioGRID) [PMID 31586073]; CIT (BioGRID) [PMID 31586073]; CLNS1A (BioGRID) [PMID 35271311]; CMTR1 (BioGRID) [PMID 30320910]; COPS5 (IntAct/BioGRID) [PMID 21145461]; COX15 (IntAct/BioGRID) [PMID 29128334]; CPEB4 (BioGRID) [PMID 29395067]; CUL1 (IntAct/BioGRID) [PMID 21145461]; CUL2 (IntAct/BioGRID) [PMID 21145461]; CUL3 (IntAct/BioGRID) [PMID 21145461, 35563538]; CUL4B (IntAct/BioGRID) [PMID 21145461]; CUL5 (IntAct/BioGRID) [PMID 21145461]; DAB2 (BioGRID) [PMID 22323290]; DBN1 (IntAct/BioGRID) [PMID 26496610].
RTRAF interacts with DCUN1D1 (IntAct/BioGRID) [PMID 21145461]; DDA1 (BioGRID) [PMID 37689310]; DDRGK1 (BioGRID) [PMID 32807901]; DDX1 (IntAct/BioGRID) [PMID 22863883, 22939629, 24608264, 26344197, 29395067, 30021884 and 2 more]; DDX5 (BioGRID) [PMID 26344197]; DHX9 (BioGRID) [PMID 22863883]; DISC1 (IntAct/BioGRID) [PMID 17043677, 31413325]; DLD (IntAct/BioGRID) [PMID 29128334]; DNAJB6 (IntAct) [PMID 24608264]; DNAJC11 (IntAct) [PMID 24608264]; DNM1L (IntAct/BioGRID) [PMID 29128334]; DOT1L (BioGRID) [PMID 35850772]; DYRK1A (BioGRID) [PMID 30773093]; ECPAS (BioGRID) [PMID 26344197]; EFTUD2 (BioGRID) [PMID 28515276]; EIF2B2 (BioGRID) [PMID 22863883]; EIF2B3 (BioGRID) [PMID 22863883]; EIF3F (BioGRID) [PMID 31527668]; EIF4B (BioGRID) [PMID 29228324]; EP300 (BioGRID) [PMID 33742100]; ESR1 (IntAct/BioGRID) [PMID 31527615]; ESR2 (BioGRID) [PMID 29509190]; FAM98A (IntAct/BioGRID) [PMID 24608264, 24981860, 25416956, 26344197, 28040436, 31515488]; FAM98B (IntAct/BioGRID) [PMID 22939629, 24608264, 26344197, 30021884]; FAM98C (IntAct) [PMID 24608264].
RTRAF interacts with FBXW7 (BioGRID) [PMID 36159747]; FGD5 (BioGRID) [PMID 33762435]; FKBP3 (BioGRID) [PMID 22863883]; FLII (BioGRID) [PMID 22863883]; FMR1 (IntAct) [PMID 32525608]; FN1 (IntAct/BioGRID) [PMID 19738201]; FUS (IntAct/BioGRID) [PMID 25192599, 27460707]; FXR2 (BioGRID) [PMID 29395067]; G3BP1 (BioGRID) [PMID 26777405]; G3BP2 (BioGRID) [PMID 35271311]; GABARAPL2 (IntAct) [PMID 20562859]; GLP1R (BioGRID) [PMID 23864651]; GOLGA3 (IntAct) [PMID 24608264]; H4C1 (BioGRID) [PMID 27248496]; H4C11 (BioGRID) [PMID 27248496]; H4C12 (BioGRID) [PMID 27248496]; H4C13 (BioGRID) [PMID 27248496]; H4C14 (BioGRID) [PMID 27248496]; H4C15 (BioGRID) [PMID 27248496]; H4C16 (BioGRID) [PMID 27248496]; H4C2 (BioGRID) [PMID 27248496]; H4C3 (BioGRID) [PMID 27248496]; H4C4 (BioGRID) [PMID 27248496]; H4C5 (BioGRID) [PMID 27248496]; H4C6 (BioGRID) [PMID 27248496].
RTRAF interacts with H4C8 (BioGRID) [PMID 27248496]; H4C9 (BioGRID) [PMID 27248496]; HDLBP (BioGRID) [PMID 36244648]; HEXIM1 (BioGRID) [PMID 29845934]; HIP1R (BioGRID) [PMID 26344197]; HNRNPA1 (BioGRID) [PMID 25324306]; HNRNPU (IntAct/BioGRID) [PMID 22863883, 26496610]; HUWE1 (BioGRID) [PMID 25147182]; IGF2BP3 (BioGRID) [PMID 22863883, 35031058]; ILF2 (BioGRID) [PMID 22863883]; ITFG1 (BioGRID) [PMID 25437307]; JUN (IntAct) [PMID 25609649]; KAT6A (BioGRID) [PMID 36180891]; KDF1 (BioGRID) [PMID 32239614]; KDM3A (BioGRID) [PMID 26344197]; KIF14 (BioGRID) [PMID 31586073]; KIF23 (BioGRID) [PMID 31586073]; KRT18 (BioGRID) [PMID 22863883]; LGALS9 (BioGRID) [PMID 31995728]; LIN28A (IntAct) [PMID 34816099]; LMNA (BioGRID) [PMID 32344865]; LRRFIP1 (BioGRID) [PMID 22863883]; LRRK2 (IntAct) [PMID 31046837]; LSM12 (BioGRID) [PMID 29395067]; LUC7L (IntAct) [PMID 24608264].
RTRAF interacts with MAB21L2 (IntAct/BioGRID) [PMID 30833792]; MAP4K2 (BioGRID) [PMID 32640226]; MAPT (IntAct/BioGRID) [PMID 26269332, 35063084]; MAST3 (IntAct/BioGRID) [PMID 25852190]; MATR3 (IntAct/BioGRID) [PMID 26496610]; MCM2 (BioGRID) [PMID 25963833]; MCM7 (BioGRID) [PMID 22939629]; MECOM (BioGRID) [PMID 30462309]; MEN1 (BioGRID) [PMID 35850772]; MEPCE (BioGRID) [PMID 17643375, 29845934]; METTL14 (BioGRID) [PMID 36597993]; MRE11 (BioGRID) [PMID 22863883]; MTNR1A (IntAct/BioGRID) [PMID 26514267]; MYC (BioGRID) [PMID 35013218, 36424410]; MYCN (BioGRID) [PMID 35013218]; MYLK2 (IntAct) [PMID 24608264]; MYO9A (BioGRID) [PMID 32203420]; NBEAL2 (IntAct) [PMID 29187380]; NEK4 (IntAct) [PMID 25798074]; NFX1 (BioGRID) [PMID 31059266]; NIN (BIND/IntAct/BioGRID/HPRD) [PMID 15147888]; NKX2-1 (BioGRID) [PMID 28192407]; NMT1 (BioGRID) [PMID 22863883]; NOP56 (IntAct/BioGRID) [PMID 26496610]; NOTCH1 (IntAct/BioGRID) [PMID 23022380].
RTRAF interacts with NR2C2 (BioGRID) [PMID 30463901]; NTRK1 (BioGRID) [PMID 25921289]; NUFIP2 (BioGRID) [PMID 29395067]; OBSL1 (BioGRID) [PMID 24711643, 31343991]; PABPC1 (IntAct) [PMID 26496610]; PAFAH1B2 (BioGRID) [PMID 26344197]; PAFAH1B3 (BioGRID) [PMID 26344197]; PAK4 (IntAct) [PMID 29100370]; PCNT (IntAct) [PMID 35914814]; PHB1 (BioGRID) [PMID 27025967]; PICALM (BioGRID) [PMID 26344197]; PIH1D1 (BioGRID) [PMID 28515276]; PLEKHA4 (BioGRID) [PMID 31091453]; POLR2A (IntAct) [PMID 16950395]; PPT1 (BioGRID) [PMID 26217791]; PRDM16 (BioGRID) [PMID 30462309]; PRKDC (BioGRID) [PMID 22863883]; PRKN (BioGRID) [PMID 35256949, 35987950]; PRMT1 (BioGRID) [PMID 34728620]; PSMG1 (BioGRID) [PMID 26344197]; PSORS1C2 (IntAct/BioGRID) [PMID 32296183]; PSPC1 (BioGRID) [PMID 35271311]; RACGAP1 (IntAct/BioGRID) [PMID 32203420]; RAD18 (BioGRID) [PMID 31076518]; RAF1 (BioGRID) [PMID 36244648].
RTRAF interacts with RBM39 (BioGRID) [PMID 28302793]; RBMS1 (BioGRID) [PMID 29395067]; RC3H2 (BioGRID) [PMID 30209976]; RCHY1 (BioGRID) [PMID 34091597]; RECQL4 (BioGRID) [PMID 29229926]; RFC2 (BioGRID) [PMID 22863883]; RFC4 (BioGRID) [PMID 22863883]; RIN3 (IntAct/BioGRID) [PMID 32552912]; RIOK1 (BioGRID) [PMID 21081503]; RIOK2 (IntAct/BioGRID) [PMID 32707033]; RPA1 (BioGRID) [PMID 24332808]; RPA2 (BioGRID) [PMID 24332808]; RPA3 (BioGRID) [PMID 24332808]; RPL10 (IntAct/BioGRID) [PMID 26496610]; RPL26L1 (BioGRID) [PMID 22863883]; RPS16 (BioGRID) [PMID 35271311]; RPS27A (IntAct) [PMID 24608264]; RTCB (IntAct/BioGRID) [PMID 22863883, 22939629, 24608264, 24981860, 26344197, 30833792 and 1 more]; RYBP (IntAct) [PMID 34316702]; SNAI1 (BioGRID) [PMID 29331416]; SOD1 (IntAct/BioGRID) [PMID 29128334]; SPOP (BioGRID) [PMID 32905556]; SSBP3 (IntAct) [PMID 24608264]; STIP1 (BioGRID) [PMID 33239621]; STK38L (IntAct) [PMID 30108113].
RTRAF interacts with SYNCRIP (BioGRID) [PMID 22863883]; TAF15 (IntAct) [PMID 24608264]; TBX5 (BioGRID) [PMID 35182466]; TCF3 (BioGRID) [PMID 22354994]; TCF4 (IntAct) [PMID 24608264]; TDRD3 (BioGRID) [PMID 29395067]; THOC1 (IntAct/BioGRID) [PMID 26496610]; TIPARP (BioGRID) [PMID 35439318]; TMPO (BioGRID) [PMID 28902428]; TNIP2 (BioGRID) [PMID 27609421]; TOLLIP (BioGRID) [PMID 33545068]; TRIM14 (BioGRID) [PMID 29053956]; TRIM25 (BioGRID) [PMID 26344197]; TRIM31 (BioGRID) [PMID 34650049]; TRIM67 (BioGRID) [PMID 36215168]; UBAP2L (BioGRID) [PMID 29395067]; UBE2O (BioGRID) [PMID 36273042]; UFL1 (BioGRID) [PMID 32807901]; USP15 (BioGRID) [PMID 28276505]; VAV1 (BioGRID) [PMID 32203420]; VCL (BIND) [PMID 15163412]; WARS1 (BioGRID) [PMID 26344197]; WDR5 (BioGRID) [PMID 33022573]; WDR76 (BioGRID) [PMID 27248496]; WWP2 (BioGRID) [PMID 31048545].
RTRAF interacts with YBX3 (BioGRID) [PMID 22863883]; YTHDF2 (BioGRID) [PMID 29395067]; YTHDF3 (BioGRID) [PMID 29395067]; YWHAZ (IntAct) [PMID 15161933]; ZBTB10 (BioGRID) [PMID 30629181]; ZBTB18 (IntAct) [PMID 35800763]; ZC3H18 (BioGRID) [PMID 29298432]; ZEB1 (BioGRID) [PMID 34462429]; ZRANB1 (BioGRID) [PMID 35944360].
RTRAF is affected by manganese(2+) (IntAct) [PMID 14681455, 21311021, 24608264, 24870230].
RTRAF is in a complex with C2orf49 (IntAct/CORUM) [PMID 14681455, 21311021, 24608264, 24870230]; DDX1 (IntAct/CORUM) [PMID 14681455, 21311021, 24608264, 24870230]; FAM98A (IntAct) [PMID 14681455, 21311021, 24608264, 24870230]; FAM98B (IntAct/CORUM) [PMID 14681455, 21311021, 24608264, 24870230]; RTCB (IntAct/CORUM) [PMID 14681455, 21311021, 24608264, 24870230]; ZBTB8OS (IntAct) [PMID 14681455, 21311021, 24608264, 24870230].